Organism: Nakaseomyces glabratus CBS 138
Source: Gene Ontology annotations
Aspect: biological process
Evidence codes: IEA electronic annotation

Genes annotated directly (1):
- CAGL0D02244g: acts upstream of or within, IEA

GO term: positive regulation of reciprocal meiotic recombination
Any process that increases the frequency, rate or extent of recombination during meiosis. Reciprocal meiotic recombination is the cell cycle process in which double strand breaks are formed and repaired through a double Holliday junction intermediate.
Identifier: GO:0010845
Parent terms: is a regulation of reciprocal meiotic recombination; is a positive regulation of meiotic nuclear division; is a positive regulation of DNA recombination
Regulates: positively regulates reciprocal meiotic recombination
